Disease: Short Stature, Brachydactyly, Intellectual Developmental Disability, and Seizures
Species: Rattus norvegicus
Database: Rat Genome Database disease ontology annotations
Identifier: DOID:9002745
Synonyms: PRMT7-RELATED CONDITION; SBIDDS; SHORT STATURE, BRACHYDACTYLY, IMPAIRED INTELLECTUAL DEVELOPMENT, AND SEIZURES; SHORT STATURE-BRACHYDACTYLY-OBESITY-GLOBAL DEVELOPMENTAL DELAY SYNDROME
Parent terms: is a bone development disease; is a intellectual disability; is a visual epilepsy
Evidence codes: ISO sequence orthology

Genes annotated directly (1):
- Prmt7 (protein arginine methyltransferase 7): ISO from OMIM; ISO from ClinVar PMID:25741868
